GO term: antigen processing and presentation of exogenous peptide antigen via MHC class I
Species: Canis lupus familiaris
Database: Gene Ontology annotations
Description: The process in which an antigen-presenting cell expresses a peptide antigen of exogenous origin on its cell surface in association with an MHC class I protein complex. The peptide antigen is typically, but not always, processed from a whole protein. Class I here refers to classical class I molecules.
Identifier: GO:0042590
Synonyms: antigen presentation, exogenous antigen via major histocompatibility complex class I; antigen presentation, exogenous antigen via MHC class I; exogenous peptide antigen processing and presentation via MHC class I
Parent terms: is a antigen processing and presentation of peptide antigen via MHC class I; is a antigen processing and presentation of exogenous peptide antigen
Aspect: biological process
Evidence codes: IBA biological aspect of ancestor; IEA electronic annotation

Genes annotated directly (3):
- IFI30 (IFI30 lysosomal thiol reductase): involved in, IEA
- MFSD6 (major facilitator superfamily domain containing 6): involved in, IBA; IEA
- FCER1G (Fc epsilon receptor Ig): involved in, IEA
